Disease: spermatogenic failure 55
Species: Xenopus tropicalis
Database: Alliance of Genome Resources disease annotations
Description: A spermatogenic failure characterized by male infertility due to asthenozoospermia, with severely reduced sperm motility that has material basis in homozygous or compound heterozygous mutation in the SPAG17 gene on chromosome 1p12.
Identifier: DOID:0112337
Synonyms: SPAG17-RELATED CONDITION; SPGF55
Parent terms: is a autosomal recessive disease; is a spermatogenic failure
Evidence codes: IEA electronic annotation

Associated genes (1):
- spag17 (sperm associated antigen 17): implicated via orthology, IEA based on SPAG17 (Hsa)
